Hemorrhagic Shock
Rattus norvegicus, Rat Genome Database disease ontology annotations

Acute hemorrhage or excessive fluid loss resulting in HYPOVOLEMIA.

Identifier: DOID:9001708
Parent terms: is a Shock; is a Hemorrhage
Evidence codes: HEP high-throughput expression pattern; IDA direct assay; IEP expression pattern; IMP mutant phenotype; ISO sequence orthology

Genes annotated directly (59):
- Aldh1a7 (aldehyde dehydrogenase family 1, subfamily A7): IEP PMID:23810746 | severity, IEP PMID:21643955
- Ifng (interferon gamma): IEP PMID:19439114
- Gpt (glutamic--pyruvic transaminase): treatment, IEP PMID:16141011
- Nos3 (nitric oxide synthase 3): IEP PMID:15854664 | treatment, IEP PMID:29122552
- Slc9a1 (solute carrier family 9 member A1): IMP PMID:19384202; ISO from CTD PMID:17724433
- Sod2 (superoxide dismutase 2): treatment, IEP PMID:26073907
- Hspa1a (heat shock protein family A (Hsp70) member 1A): IEP PMID:22266570
- Tnf (tumor necrosis factor): IEP PMID:24163503; ISO from CTD PMID:21192278 | treatment, IDA PMID:24315526
- Cxcl1 (C-X-C motif chemokine ligand 1): IEP PMID:21168948; ISO from CTD PMID:21192278
- Cul5 (cullin 5): IEP PMID:12635525
- Gja5 (gap junction protein, alpha 5): IEP PMID:19077877
- Rela (RELA proto-oncogene, NF-kB subunit): IEP PMID:17950078; IEP PMID:18469645; ISO PMID:17950083
- Cfh (complement factor H): IEP PMID:15973109 | treatment, ISO PMID:18403050; ISO PMID:18496585
- Tgfb1 (transforming growth factor, beta 1): treatment, IEP PMID:16141011
- Myc (MYC proto-oncogene, bHLH transcription factor): treatment, IDA PMID:22113495
- Cd36 (CD36 molecule): IEP PMID:24317495
- Il1a (interleukin 1 alpha): IEP PMID:15580020
- Il6 (interleukin 6): IEP PMID:21168948; IEP PMID:24163503; ISO from CTD PMID:21192278
- Nos2 (nitric oxide synthase 2): IEP PMID:15854664
- Bcl2 (BCL2, apoptosis regulator): IEP PMID:17693937
- Otc (ornithine transcarbamylase): IEP PMID:17224795
- Mmp9 (matrix metallopeptidase 9): treatment, IEP PMID:16141011
- Casp8 (caspase 8): IEP PMID:29061477
- Timp1 (TIMP metallopeptidase inhibitor 1): treatment, IEP PMID:16141011
- Epo (erythropoietin): treatment, ISO PMID:20539178
- Il1b (interleukin 1 beta): IEP PMID:15580020; IEP PMID:17545943 | severity, IEP PMID:21336199
- Il10 (interleukin 10): IEP PMID:19160132
- Tlr4 (toll-like receptor 4): severity, ISO PMID:25049041
- Il18 (interleukin 18): ISO PMID:23589298
- Esr1 (estrogen receptor 1): severity, IMP PMID:20195535
- Hmox1 (heme oxygenase 1): IMP PMID:20514418 | severity, IEP PMID:20819606
- Sirt1 (sirtuin 1): IEP PMID:21554952 | treatment, IMP PMID:22113495
- Mtor (mechanistic target of rapamycin kinase): treatment, IDA PMID:24204984
- C3 (complement C3): IMP PMID:26687560
- Adm (adrenomedullin): IEP PMID:15973109 | treatment, ISO PMID:18403050
- Bad (BCL2-associated agonist of cell death): IEP PMID:15345971
- Vwf (von Willebrand factor): IEP PMID:15748447
- Glul (glutamate-ammonia ligase): treatment, IEP PMID:12766648
- Cxcl2 (C-X-C motif chemokine ligand 2): ISO from CTD PMID:21192278
- Ptger2 (prostaglandin E receptor 2): HEP PMID:28661205
- Cxcl3 (C-X-C motif chemokine ligand 3): ISO from CTD PMID:21192278
- Mpo (myeloperoxidase): ISO from CTD PMID:21192278
- Tfam (transcription factor A, mitochondrial): IEP PMID:22469910
- Casp3 (caspase 3): IEP PMID:29061477
- F8 (coagulation factor VIII): IEP PMID:15748447
- Icam1 (intercellular adhesion molecule 1): ISO PMID:19828841; ISO from CTD PMID:21192278
- Arg2 (arginase 2): IEP PMID:20699748
- Nfkbia (NFKB inhibitor alpha): treatment, IEP PMID:11557243
- Angpt1 (angiopoietin 1): ISO PMID:18344375
- Il4 (interleukin 4): treatment, IEP PMID:24986445
- Cnr1 (cannabinoid receptor 1): IMP PMID:19493421
- Bcl2l1 (Bcl2-like 1): IEP PMID:17224795
- Hp (haptoglobin): IEP PMID:20016403
- Mapk1 (mitogen activated protein kinase 1): IEP PMID:22392145
- Gfer (growth factor, augmenter of liver regeneration): ISO PMID:23073658
- Esr2 (estrogen receptor 2): IDA PMID:16859701
- Gja1 (gap junction protein, alpha 1): IEP PMID:19077877
- F2 (coagulation factor II, thrombin): IEP PMID:21550061
- Trem1 (triggering receptor expressed on myeloid cells 1): ameliorates, IDA PMID:19333144
